CYPROTERONE ACETATE CTD 00007179
Homo sapiens, Enrichr library DSigDB

Set type: genes related to a drug: targets, kinase assay hits, perturbation signatures and literature links
Resource: http://tanlab.ucdenver.edu/DSigDB/DSigDBv1.0/

Genes (30):
APOA1, APOA2, AR, CCR1, CCR5, CREBBP, CRP, CXCR3, CYP19A1, CYP3A4, DRD2, DRD3, ESR1, FSHB, GREB1, IGF1, KLK2, KLK3, LHB, NCOA1, NCOA2, NCOR1, NFE2L2, NR1H4, NR3C1,
PA2G4, PGR, PRL, TDP1, TFRC
